Organism: Homo sapiens
Source: Harmonizome dataset GO Molecular Function Annotations 2015
Set type: molecular function

Genes (10):
SLC38A1, SLC6A13, SLC6A9, SLC1A1, SLC6A1, SLC6A15, SLC6A5, SLC1A2, SLC6A12, SLC6A11

Gene set: sodium:amino acid symporter activity
Catalysis of the transfer of a solute or solutes from one side of a membrane to the other according to the reaction: amino acid(out) + Na+(out) = amino acid(in) + Na+(in). (Gene Ontology, GO_0005283)
Link: http://amigo.geneontology.org/amigo/term/GO:0005283
